GO term: cellular response to alkaline pH
Species: Candida albicans SC5314
Database: Gene Ontology annotations
Description: Any process that results in a change in state or activity of a cell (in terms of movement, secretion, enzyme production, gene expression, etc.) as a result of a pH stimulus with pH > 7. pH is a measure of the acidity or basicity of an aqueous solution.
Identifier: GO:0071469
Synonyms: cellular response to basic pH
Parent terms: is a response to alkaline pH; is a cellular response to pH
Aspect: biological process
Evidence codes: IMP mutant phenotype

Genes annotated directly (17):
- ACH1 (acetyl-CoA hydrolase): acts upstream of or within, IMP PMID:21586647
- ATO5 (Ato5p): acts upstream of or within, IMP PMID:21586647
- DUR1,2 (bifunctional urea carboxylase/allophanate hydrolase): acts upstream of or within, IMP PMID:21586647
- HAP2 (Hap2p): acts upstream of or within, IMP PMID:20041210
- HAP43 (Hap43p): acts upstream of or within, IMP PMID:20041210
- HAP5 (Hap5p): acts upstream of or within, IMP PMID:20041210
- HDA1 (histone deacetylase): acts upstream of or within, IMP PMID:20730094
- MVB12 (Mvb12p): acts upstream of or within, IMP PMID:20581294
- PHR1 (Phr1p): acts upstream of or within, IMP PMID:37723578
- RIM101 (alkaline-responsive transcriptional regulator): acts upstream of or within, IMP PMID:20041210; IMP PMID:20581294; IMP PMID:22427429
- RIM21 (Rim21p): acts upstream of or within, IMP PMID:19230847; IMP PMID:22427429
- RIM9 (Rim9p): acts upstream of or within, IMP PMID:19230847; IMP PMID:22381911
- SEF1 (Sef1p): acts upstream of or within, IMP PMID:22073120; IMP PMID:20041210
- STP2 (Stp2p): acts upstream of or within, IMP PMID:21586647
- VPS22 (ESCRT-II subunit protein): acts upstream of or within, IMP PMID:20581294
- VPS28 (ESCRT-I subunit protein): acts upstream of or within, IMP PMID:20581294
- VPS36 (ESCRT-II subunit protein): acts upstream of or within, IMP PMID:20581294
